Snowflake vitreoretinal degeneration
Homo sapiens, Orphanet rare diseases and associated genes

Snowflake vitreoretinal degeneration (SVD) is characterised by the presence of small granular-like deposits resembling snowflakes in the retina, fibrillary vitreous degeneration and cataract. The prevalence is unknown but the disorder has been described in several families. Transmission is autosomal dominant and the causative gene has been localised to a small region on chromosome 2q36.

Identifier: ORPHA:91496
Parent terms: is a Rare isolated progressive vitreoretinopathy

Associated genes (1):
- KCNJ13 (potassium inwardly rectifying channel subfamily J member 13): disease-causing germline mutation(s), PMID:18179896
